# propionyl-CoA metabolic process

Organism: Sus scrofa
Source: Gene Ontology annotations
Aspect: biological process
Evidence codes: IEA electronic annotation

The chemical reactions and pathways involving propionyl-CoA.

Genes annotated directly (2):
- NUDT19 (nudix hydrolase 19): involved in, IEA
- NUDT7 (nudix hydrolase 7): involved in, IEA

Further genes annotated to more specific terms (3):
- ACAT1 (acetyl-CoA acetyltransferase 1)
- NUDT8 (nudix hydrolase 8)
- MMUT (methylmalonyl-CoA mutase)

Identifier: GO:1902858
Synonyms: propionyl-CoA metabolism
Parent terms: is a fatty-acyl-CoA metabolic process
Child terms with annotated genes: propionyl-CoA catabolic process (3); propionyl-CoA biosynthetic process (1)
